Organism: Drosophila melanogaster
Source: Alliance of Genome Resources disease annotations
Evidence codes: IEA electronic annotation

Associated genes (1):
- wfs1: implicated, CEC (PBac{SAstopDsRed}wfs1<LL07290>) PMID:29357349; CEC (P{TRiP.HMC03559}unspecified) PMID:29357349; CEC (Mi{MIC}wfs1<MI14041>) PMID:29357349; 1 more | implicated via orthology, IEA based on WFS1 (Hsa), Wfs1 (Mmu)

Disease: Wolfram syndrome 1
An autosomal recessive disease that is characterized by diabetes mellitus, optic atrophy, and deafness as well as various other possible disorders and has material basis in autosomal recessive inheritance of homozygous or compound heterozygous mutation in the WFS1 gene on chromosome 4p16.1.
Identifier: DOID:0110629
Synonyms: diabetes mellitus AND insipidus with optic atrophy AND deafness; WFS1
Parent terms: is a autosomal recessive disease; is a Wolfram syndrome
